MYF6 human tf ARCHS4 coexpression
Homo sapiens, Enrichr library ARCHS4 TFs Coexp

Set type: genes whose expression correlates most with the named gene across public RNA-seq samples
Resource: http://amp.pharm.mssm.edu/archs4

Genes (299):
CACNG6 TNNT3 SRL NMRK2 FHIP1A MACROD1 ALPK3 COX6A2 ANKRD2 MYADML2 LRRC2 GYS1 LMCD1 SYNPO DNASE1L1 DMD PRKAG3 SMTNL1 MB PRKCQ SRPK3 XIRP1 COX7A1 MYOZ3 CFL2
PPP1R3A PPP1R3C VGLL2 FILIP1 MYOM3 FEM1A MSS51 CAP2 CA3 LRRC30 MYOZ1 FITM1 NIPSNAP2 CKM STBD1 AC007325.4 LRRC14B ADPRHL1 MYBPC2 ZBTB47 PGM1 CACNA1S USP13 COQ10A SGCD
IL17D TCEA3 ATP2A1 MYH2 LRRC20 DHRS7C SGCA NDUFS1 CACNA2D1 SMYD1 SNTA1 CKMT2 AMPD1 CH17-472G23.4 KLHL30 CASQ2 PHYH RPL7P3 TXLNB TMEM233 ENO3 DUSP26 SCN1B ABLIM2 SCN4A
FXYD1 MYOM2 UBR3 PGAM2 PPP1R27 CAND2 FBXO32 PKIA CAPN3 MYH1 NEXN TMEM38A C10orf71 CORO6 MFN2 NT5C1A MYOZ2 PROB1 CTNNA3 KLHL40 HOXC10 LDB3 TACC2 SLC20A2 FYCO1
MLIP TTN SMCO1 RORC KLHL41 FNDC5 RAD23A TNNC1 FBXO40 SH3BGR ATP2A2 FILIP1L JPH1 CMYA5 PRKAA2 RNF123 PFKFB1 DDIT4L SLN TUBA8 ASB12 TRIM72 TNNT1 HJV ACTN2
SPTB DMPK MYH7 KLHL38 RTN2 LDHD RBM24 NFE2L1 DEPTOR PDLIM3 MUSTN1 FLNC SLC25A4 SYNM PDK2 MYL1 PDLIM5 PYGM SYNPO2 FHL3 ART3 RP11-451G4.2 RP11-766F14.2 KIF1C ART1
MYPN TRDN ACHE MAMSTR RAPSN ANK1 TBX15 POPDC3 ASB11 RRAD EEF1A2 PLPP7 AK1 HSPB2-C11orf52 CYB5R1 MYL3 NRAP OPTN ZNF106 SVIL TMEM52 CLCN1 MYO18B TRIM7 UNC45B
ATP1B4 IDI2 SYPL2 XIRP2 SEMA6C PADI2 KBTBD13 PACSIN3 HSPB8 RHOBTB1 FABP3 PERM1 MYL11 SIX1 S100A1 ASB14 PFKM KCNJ12 PLCD4 HRC IP6K3 DCAF6 CIPC PLN DYRK1B
FBP2 CLIC5 AGBL1 KBTBD12 CAV3 TNNC2 JPH2 MYLK4 HSPB7 LMOD2 LBX1 SYNPO2L ACTN3 KIF13A WI2-1896O14.1 COQ8A CACNG1 PTP4A3 APOBEC2 FHL1 TCAP PRKG1 KLHL34 TNNI2 OBSCN
PPDPFL SMTNL2 ACTA1 MAPK12 ASB2 SAMD4A PDE4DIP GAMT MYOM1 TRIM54 SLC25A12 SPEG ADSS1 MYOT ZYG11B BTBD1 CHRNA10 DES DUSP29 CALML6 ABRA YBX3 CLTCL1 RPL3L AC013461.1
MYO18A MYLK2 KCNJ11 PEBP4 ANKRD39 OGDH SHISA4 MYL2 ASB5 TPM2 ANKRD23 RYR1 TNNI1 CSRP3 ASB10 SGCG RASA4B RP11-64B16.2 CACNB1 PPP1R1A STAC3 XPO4 HSPB6 NNT SMPX
HHATL ASB15 NEB YIPF7 TRIM63 STYXL2 AGL KCNS3 PHKG1 UCP3 LRRC39 GPD1L KLHL31 NOS1 TMOD4 PHKA1 FSD2 MYBPC1 PGPEP1L PPP1R3B DUSP13B CASTOR2 AC096949.1 BIN1
